# positive regulation of presynapse assembly

Organism: Mus musculus
Source: Gene Ontology annotations
Aspect: biological process
Evidence codes: ISO sequence orthology

Any process that activates or increases the frequency, rate or extent of presynapse assembly.

Genes annotated directly (1):
- Efnb3 (ephrin B3): involved in, ISO

Further genes annotated to more specific terms (1):
Nlgn1

Identifier: GO:1905608
Synonyms: positive regulation of presynapse biogenesis; positive regulation of presynaptic terminal assembly; up regulation of presynapse assembly; up regulation of presynapse biogenesis; up regulation of presynaptic terminal assembly; up-regulation of presynapse assembly
Parent terms: is a positive regulation of cellular component organization; is a regulation of presynapse assembly
Regulates: positively regulates presynapse assembly
Child terms with annotated genes: positive regulation of presynaptic active zone assembly (1)
